Organism: Danio rerio
Source: FishEnrichr library GO Biological Process GeneRIF
Set type: genes linked to the term through PubMed papers that mention both

Genes (12):
- ddx39ab (DExD-box helicase 39Ab)
- dusp6 (dual specificity phosphatase 6)
- hspb7 (heat shock protein family B (small) member 7)
- nr2f1a (nuclear receptor subfamily 2, group F, member 1a)
- ppardb (peroxisome proliferator-activated receptor delta b)
- qkia (QKI, KH domain containing, RNA binding a)
- smyd1a (SET and MYND domain containing 1a)
- tbx5a (T-box transcription factor 5a)
- tpm3 (tropomyosin 3)
- vegfaa (vascular endothelial growth factor Aa)
- wwtr1 (WW domain containing transcription regulator 1)
- zbtb16a (zinc finger and BTB domain containing 16a)

Set: cardiac muscle fiber development (GO:0048739)
